signal clustering (GO:1990256)
Mus musculus, miEAA, GO Annotations indirect mature

microRNAs (9):
mmu-miR-181a-5p mmu-miR-190a-5p mmu-miR-19b-3p mmu-miR-340-5p mmu-miR-466d-5p mmu-miR-466i-5p mmu-miR-466k mmu-miR-466l-5p mmu-miR-675-3p
